GO term: tRNA thio-modification
Species: Xenopus laevis
Database: Gene Ontology annotations
Description: The addition a sulfur atom to a nucleotide in a tRNA molecule.
Identifier: GO:0034227
Synonyms: tRNA thiolation
Parent terms: is a tRNA modification
Child terms with annotated genes: tRNA wobble position uridine thiolation (1)
Aspect: biological process
Evidence codes: IEA electronic annotation; ISS sequence or structural similarity

Genes annotated directly (4):
- ctu1.L (cytosolic thiouridylase subunit 1 L homeolog): acts upstream of or within, IEA; ISS
- ctu2.L (cytosolic thiouridylase subunit 2 L homeolog): acts upstream of or within, IEA; ISS
- mocs3.L (molybdenum cofactor synthesis 3 L homeolog): acts upstream of or within, ISS; IEA
- urm1.S (ubiquitin related modifier 1 S homeolog): acts upstream of or within, IEA
